Transcription factor: PAX4 (paired box 4)
Species: Homo sapiens
Database: ChEA3 tissue library, all tissues
Content: genes co-expressed with the factor in samples of this tissue

Co-expressed genes (300):
OTOGL, RP11-9E13.4, VPS52, MDH1B, BNIP3P27, GLULP5, PLA2G15, ZSCAN31, USP2, AC007899.3, ZNF433, RP11-80I15.1, DSTNP1, ZMYND12, C1orf74, ZNF701, FDPSP4, RP11-59H7.1, STAT4, ZNF271P, ARHGEF9, TRIM4, RBP4, RP11-397G17.1, BUB1B-PAK6,
NOL4, RP11-106D4.3, TOGARAM1, MTCYBP32, ZNF774, RP11-51L5.7, SHISAL2B, NUDT18, LCMT1, ZBED8, FFAR4, TRBV24-1, NHP2P1, ZNF526, TMED6, RPS20P15, OXSM, AC010150.1, TCF23, UBE2D4, ZNF528, RP11-641C17.2, TTC9C, TNKS, WDSUB1,
PCDHB6, ISG20L2, ZNF705EP, RP3-347M6.1, FBXO36, AC019050.1, NCMAP, RP11-21M7.2, KCNK10, PGAP1, CARF, BZW1P1, RPS3P1, SPDYE7P, SVOP, LAMTOR3, ZNF527, AL365202.1, ALPK1, RAB24, C11orf52, NPM1P25, ADA2, GUCY1A1, ZNF616,
FDPSP1, MED27, MT1DP, PLA2G2C, AC006461.2, RP11-475I24.1, NECTIN3, ZMYM4, PRORY, C2orf66, TRAPPC11, EFCAB6, RP11-686D22.3, CYB561D1, MTND4P30, SLC30A2, ENO4, FSTL4, OTUD3, RAD52, GLP1R, MTND5P26, BRCC3, LTV1, ZMYND19P1,
AP002962.1, AC007325.1, OTUD6A, ZNF77, MAST3, PTPRN, PPIAP28, RP5-1063M23.3, SPDYE21, CNTNAP5, PAK3, CADPS, RP11-597G23.1, C12orf60, LRRC49, AC007919.19, CTC-421K24.1, SSR4, LDHAL6CP, CWC27, RP1-76C18.1, RP11-307A17.2, KCNV1, ZC3H6, AC005517.3,
GRPEL2, SLC30A4, ASB8, RP11-460G11.2, UBE2F-SCLY, LHX6, THAP12P9, SCML2P2, ATP8A2P2, LL0XNC01-116E7.5, SLC4A8, RPS3AP14, DERA, CEACAM22P, GPR22, AC008072.1, SCRN3, DPY19L1P1, RP11-12A20.7, SOX4, FTH1P4, SLC22A25, NDUFA5P11, TRAV12-3, NSDHL,
LRRC74B, RP11-1084J3.3, SLC25A19, AMT, SLC25A53, ARHGAP15, FANCL, COX11P1, ARRDC3, GATB, RP11-515E23.1, FAM227B, CHRM5, PABPC1P11, EFCAB3, PDE6A, ATP6V1D, RPL5P15, MTFMT, AP4S1, ZKSCAN7, USH1C, USP32P3, AC009302.2, MAP6D1,
MPZL3, BCL2L14, COX18, SPATA6L, TVP23BP1, PTRH1, TAC4, ANKRD50, RP11-1166P10.6, EPHA5, DCDC1, CATIP, NYAP2, FAM76A, CRPPA, MYL6P3, KATNBL1, C4orf17, NAT16, SHLD1, PRDM11, RP11-343C2.7, RP5-1000K24.2, ZNF624, CCNYL2,
RP11-274J2.1, LGSN, BCLAF3, RP11-266L9.6, SH2D6, FAM74A4, GTF2IP7, TAF1L, INSL6, CCDC38, FOXL2NB, QPCT, C3orf49, RP11-455G16.1, USHBP1, HSD17B2, TRIM32, C6orf163, CENPC, ZNF12, GPR171, MIR1915HG, IRAK1BP1, XKR5, EIF4EP3,
KRABD4, SAR1A, DYNC2LI1, CTD-2547L16.3, SLC29A4, TRMO, OR7D2, GLB1L, HTN1, ZNF154, WTAPP1, PIGG, RP11-123N4.4, RP11-157L3.11, AC073333.1, CPQ, STRC, RPS4Y2, PEBP1P1, FBXO27, ASPA, PPIAP9, AC005176.2, TCAM1P, EFCAB5,
NXNL2, PCLO, ZNF603P, RNF180, SCN3B, P2RX5-TAX1BP3, ZNF286B, STON2, YWHAQP5, CCDC163, PTBP2, SLC35E2A, RP11-379B18.1, ACOXL, OPRM1, RP11-3B12.4, EIF5A2P1, PDZD11, CFAP97D1, RCOR3, RASGEF1B, COPS5, ZNF234, PNPLA1, RP11-1016B18.1,
ZNF519, CCT6A3P, BTF3L4P2, DIPK1A, RNF2, PEX11B, RAX2, ATAT1, DNTTIP2, OLA1P3, CATSPERG, ZNF667, ZNF549, RP11-386I23.1, ZNF16, CTD-2033D24.2, FBXO48, NDE1P2, C2orf92, STPG2, G6PC2, MFSD6L, ADCK2, SUGT1, CCDC144CP
